Organism: Gallus gallus
Source: Gene Ontology annotations
Aspect: biological process
Evidence codes: IBA biological aspect of ancestor; IEA electronic annotation; ISS sequence or structural similarity

Genes annotated directly (5):
- CMTR1 (cap methyltransferase 1): involved in, IBA; IEA
- CMTR2 (cap methyltransferase 2): involved in, IEA
- RNMT (RNA guanine-7 methyltransferase): involved in, IEA
- RNGTT (RNA guanylyltransferase and 5'-phosphatase): involved in, IEA; IBA
- NCBP1 (nuclear cap binding protein subunit 1): involved in, ISS

GO term: 7-methylguanosine mRNA capping
The sequence of enzymatic reactions by which the mRNA 5' cap structure, an inverted 7-methylguanosine linked via a 5'-5' triphosphate bridge (m7G(5')ppp(5')X) to the first transcribed residue, is added to a nascent transcript. Additional methylation can occur on the ribose sugars of the first and second nucleotides adjacent to the m7G nRNA cap. These methylations are often referred to as N6,2'-O-dimethyladenosine (m6,2A) and N6,2'-O-dimethylguanosine (m6,2G), respectively.
Identifier: GO:0006370
Synonyms: 5' mRNA capping; 5'-end mRNA processing; mRNA capping
Parent terms: is a mRNA processing; is a 7-methylguanosine RNA capping
